Gene list: Shy-Drager Syndrome
Species: Homo sapiens
Database: Enrichr library DisGeNET
Set type: genes associated with a disease
Resource: https://www.disgenet.org

Genes (74):
ABCA8 ADH7 APOE APTX ATXN1 ATXN3 AVP BDNF C9orf72 CDK5 CNP COQ2 CRYAB CST3 CYP2D6 DCTN4 EIF4EBP1 EPO FAS FBXO7 FMR1 FXN FYN GDNF GFAP
GPAA1 GSTM1 GTF2H1 HRH3 HTRA2 IGF1 IL1A IL1B KHDRBS1 LINGO2 LMO3 LRRK2 MAP2 MAPT MBP METAP2 MIR202 MIR96 MPO NUP62 PARK7 PDXP PINK1 PLP1 POLG
PRDX5 PRNP PTHLH RMDN1 RMDN2 RMDN3 SERPINA3 SGSM3 SHC2 SIRT2 SLC1A4 SLC6A3 SNCA SNCAIP SPP1 SQSTM1 SYBU SYNM TBP TPO TPPP TTR UBB UCHL1
